Organism: Homo sapiens
Source: miEAA, NPInter mature

microRNAs (35):
hsa-miR-9-3p, hsa-miR-374b-3p, hsa-miR-1297, hsa-miR-30e-3p, hsa-miR-30a-3p, hsa-miR-374a-3p, hsa-miR-330-3p, hsa-miR-520f-3p, hsa-miR-448, hsa-miR-27b-3p, hsa-miR-1298-5p, hsa-miR-326, hsa-miR-4465, hsa-miR-374c-5p, hsa-miR-708-3p, hsa-miR-30c-1-3p, hsa-miR-506-3p, hsa-miR-375-3p, hsa-miR-410-3p, hsa-miR-324-3p, hsa-miR-3139, hsa-miR-485-3p, hsa-miR-140-3p, hsa-miR-26b-3p, hsa-miR-30b-3p,
hsa-miR-26a-2-3p, hsa-miR-493-5p, hsa-miR-665, hsa-miR-153-3p, hsa-miR-155-3p, hsa-miR-30d-3p, hsa-miR-296-3p, hsa-miR-655-3p, hsa-miR-6884-5p, hsa-miR-382-5p

microRNA set: ZDHHC20
